Gene set: Lagophthalmos
Species: Homo sapiens
Database: Enrichr library PheWeb 2019
Set type: genes mapped to variants associated with a trait
Resource: http://pheweb.sph.umich.edu/

Genes (18):
AC073188.1, APBA2, ARID1A, CNR1, CNTN5, CNTNAP5, FAM216B, GABRR1, GDF6, GSE1, OSR1, PDCD6IP, PNRC1, RNGTT, RPS6KA1, SEMA3A, SEMA3D, SRSF12
